Transcription factor: HMG20A (high mobility group 20A)
Species: Homo sapiens
Database: ChEA3 tissue library, retina
Content: genes co-expressed with the factor in samples of this tissue

Co-expressed genes (300):
ULK2, ATOSA, ZNF627, ZSCAN2, ZNF302, ZNF671, CES5AP1, SPG11, ZNF606, ZFP3, ZNF134, ZNF776, ZNF821, PCYT1B, ZNF253, TARS3, HSDL1, CA14, ZNF181, DET1, PIAS1, RP5-981L23.2, TSPOAP1, FAM219B, ZNF415,
ZNF211, RTL5, PARP16, ZNF610, ZNF135, ZNF763, ZNF737, ZNF420, ZFP90, GPRASP2, IGDCC4, SALL2, RHBDL3, RABEP1, ZKSCAN2, ARK2C, PIP4K2B, SEMA6D, AMZ2P1, RAPGEFL1, MAGOH2P, ZNF532, AC006116.22, VEZF1, RALGPS1,
EFHC2, ZNF781, GPRASP3, RABL2A, NEO1, ANP32A, SRRM4, ZNF614, EPHX2, ZNF397, PNMA8A, ZNF491, TM2D3, EXD2, ZNF418, CIRBP, HDHD2, ZNF223, TOX3, ZMAT1, EPX, ANGEL1, ZNF24, DNALI1, ZNF649,
LRRC28, OTX2, SATB1, GSTA4, KIF21B, PRPSAP2, OTUD7A, RSPH14, GPR173, CHRNB4, SNN, DPY19L3, PARP6, MPO, ZIK1, ZNF334, SPIN3, PJA1, ZNF559, ZFP1, LGI4, VSTM2B, NYNRIN, ABAT, UBE2E3,
IQCN, CELF6, ZNF304, NEXMIF, CPT1C, TRO, TLE3, ZDHHC8BP, ZNF844, KLHL7, GPCPD1, H3-3B, HPS4, LAMTOR3, TRIB2, SOCS7, DMXL2, SECISBP2L, TCP10L3, CECR2, NOL4, ZNF609, RHOT1, PATZ1, DLG3,
ZNF582, COQ7, KLHDC2, NSG2, PAK5, AC074141.3, SCN3B, C17orf75, KLHDC8A, PIPOX, ZNF577, MBTD1, MAGEL2, LRRC49, IREB2, TSPYL3, ABCC6P1, CNTNAP4, ZNF521, RRN3P1, CASC3, RND2, DTX3, NDN, GSE1,
MEIS2, SRSF5, ZBED5, CTNND2, IGSF9, PAK3, RABL2B, MTSS1, CENPVL1, RP11-141O19.1, MYO15B, DSCAM, ZNF254, KIZ, ZNF624, IFT27, RP11-437B10.1, VPS39, FAM161A, TTC3, CELF4, ZNF512, MAF, MYT1, PEG3,
CDK5R1, EML1, TMEM35A, DDX17, CTD-3018O17.5, RPAIN, ZC4H2, ZNF548, PHC1, BRD7, AKAP7, SUGP2, CHRNA3, CELF5, SKIC8, MTMR10, ZNF594, RP4-669P10.19, ZNF155, ZNF287, MARF1, CHKB, SEPTIN6, IL1RAPL2, RNF112,
ZSCAN26, PCDH19, MT-CO3, CADM3, GATM, NREP, MATCAP1, ZFP30, DCAF7, FEM1B, NLGN4X, CACNG5, SMPD3, CES4A, RRAGB, FAM133A, LUC7L3, CCNG2, FAN1, RP11-178C3.1, LRRC37B, NKD1, POLI, CXCL13, ZNF711,
FABP7, ZNF180, AC000095.9, ANKRD46, GPM6A, ZNF43, KLF13, NHS, EPC1, ATXN7L3B, SLC25A29, TDRD9, CDH20, PCMTD2, MSI2, ZNF772, ULK3, SEPTIN3, CEP95, TCEAL7, BCOR, ZIC3, LDLRAD4, ARMCX4, PAFAH1B1,
ZNF626, ZNF350, LYSMD4, PNCK, MAGEE2, ST8SIA2, MARCHF8, RP11-106M3.2, ZSWIM5, USP51, RAB39B, SLC6A17, CDH7, NLGN3, ZNF536, TENM1, TMEM254, THRA, DCLK2, KCNAB3, ZNF551, CFDP1, KAT8, MSL1, VSX2,
RBFOX1, BEX4, ZNF607, ZNF439, YPEL1, COMMD3, RP11-835E18.4, GOLGA6L9, GDPD2, RAB9B, ZNF260, CTDSPL2, PCBP4, BTRC, ZKSCAN7, VASH1, PLP1, RAB28P5, TRIM9, DAAM1, SAMD14, HMGN1, GABBR2, PLEKHA7, SEZ6L
